Increased DN3 Thymocyte Number MP:0010133
Mus musculus, Enrichr library MGI Mammalian Phenotype Level 4 2024

Set type: genes associated with a phenotype
Resource: http://www.informatics.jax.org/

Genes (9):
Vav1 Rnf168 Syk Ptprc Cd3e Cdk6 Ptcra Pole3 Rag2
